protein sequestering activity
Canis lupus familiaris, Gene Ontology annotations

Binding to a protein to prevent it from interacting with other partners or to inhibit its localization to the area of the cell or complex where it is active.

Identifier: GO:0140311
Parent terms: is a molecular sequestering activity
Aspect: molecular function
Evidence codes: IBA biological aspect of ancestor; IEA electronic annotation; ISS sequence or structural similarity

Genes annotated directly (5):
- CLU (clusterin): enables, IEA; ISS
- NFKBIA (NFKB inhibitor alpha): enables, IBA; IEA
- INHBA (inhibin subunit beta A): contributes to, IEA
- INHA (inhibin subunit alpha): contributes to, IEA
- DZIP1 (DAZ interacting zinc finger protein 1): enables, IBA; IEA

Genes annotated directly: enables, IBA (9):
A0A8I3NPV8, A0A8I3PHH1, A0A8I3S4J1, A0A8I3SBS7, FRMD1, FRMD6, NFKBIE, STK11IP, TMSB10

Genes annotated directly: enables, IEA (28):
BRAP, CASTOR1, CER1, DAND5, DDX56, GABARAP, GREM1, HSPA5, KIFBP, LRRC15, MDFI, MGRN1, NBL1, NCK1, PLIN1, SEC14L1, SESN2, SMAD6, SMO, SNCA, SPI1, SRI, SUFU, TARBP2, TMC8,
TTC36, YWHAG, ZNFX1
